Relations of Homo sapiens TRIML1 in curated interaction databases, through Pathway Commons

TRIML1 interacts with APP (BioGRID) [PMID 21832049]; MNAT1 (IntAct/BioGRID) [PMID 22493164]; RBCK1 (IntAct/BioGRID) [PMID 22493164]; TRIM66 (BioGRID) [PMID 31753913]; USP5 (BioGRID) [PMID 19156909]; WWP1 (BioGRID) [PMID 35264565].